# holo-[acyl-carrier-protein] synthase activity

Organism: Drosophila melanogaster
Source: Gene Ontology annotations
Aspect: molecular function
Evidence codes: IBA biological aspect of ancestor; IEA electronic annotation

Catalysis of the reaction: CoA + substrate-serine = adenosine 3',5'-bisphosphate + substrate-serine-4'-phosphopantetheine. The transfer of the 4'-phosphopantetheine (Ppant) co-factor from coenzyme A to the hydroxyl side chain of the serine residue of acyl- or peptidyl-carrier protein (ACP or PCP) to convert them from the apo to the holo form.

Genes annotated directly (1):
- CG32099 (uncharacterized protein): enables, IEA; IBA

Identifier: GO:0008897
Synonyms: 4'-phosphopantetheinyltransferase activity; alpha-aminoadipate reductase phosphopantetheinyl transferase activity; phosphopantetheinyltransferase activity
Parent terms: is a phosphotransferase activity, for other substituted phosphate groups
